# endothelin receptor signaling pathway

Organism: Xenopus tropicalis
Source: Gene Ontology annotations
Aspect: biological process
Evidence codes: IBA biological aspect of ancestor

A G protein-coupled receptor signaling pathway initiated by endothelin binding to its receptor on the surface of a target cell, and ending with the regulation of a downstream cellular process, e.g. transcription.

Genes annotated directly: involved in, IBA (4):
ednra, ednrb2, ednrb, bcar3

Identifier: GO:0086100
Parent terms: is a G protein-coupled receptor signaling pathway
